# chromatin

Organism: Homo sapiens
Source: Harmonizome dataset COMPARTMENTS Curated Protein Localization Evidence Scores
Set type: cellular component
Association: protein-cellular component associations by integrating evidence from manual literature curation
Measurement: association by literature curation

The ordered and organized complex of DNA, protein, and sometimes RNA, that forms the chromosome. (Gene Ontology, GO_0000785)

Genes (396):
INO80B, H1-0, MACROH2A1, H4C14, H4C15, DFFA, DFFB, MTBP, TMPO, ESCO1, SUV39H2, SUV39H1, INCENP, EP400, MCM2, CDKN2B, APTX, HMGA1, ELL, WDR82, MAU2, INO80E, CCAR2, LRWD1, SALL1,
MEN1, CNOT12, UHRF1, TFPT, DSCC1, H2AB1, HDAC2, DNMT3A, H2BC14, RBMXL1, MECP2, BRD8, HLCS, ZC3H8, SWI5, BCAS3, H2BC4, H2BC3, H2BC8, H2BC7, H2BC6, UBE2A, H4C16, KAT5, H1-9P,
PCGF2, UBE2B, YY1, H2BC21, RUVBL2, ACTR8, ACTR5, RUVBL1, H2BC13, H2BC15, H2BC17, SIRT6, RCC1, SIRT7, SIRT1, PARPBP, RBMX, PSIP1, SKIC3, MCRS1, H2BC11, UCHL5, H2BC10, STAG2, STAG1,
HMGA2, NFRKB, H2BC9, SINHCAF, INO80C, RRP8, ESR1, ESCO2, INO80, ANP32E, PELP1, H2AB3, H2AB2, CBX8, FAM111A, PDS5A, CBX7, CENPC, PDS5B, CDK4, CBX3, ICE1, H1-3, SKIC8, SMC3,
TOX4, POGZ, CCND2, DDX11, KAT6B, WAPL, CDKN2A, MORF4, L3MBTL1, DDX11L8, ACTL6A, FOXC1, H1-5, H1-1, RNF20, CBX1, TNP1, H4C4, PHF12, H4C12, KLHDC3, NPM2, H4C9, H4C8, H4C13,
RNF40, SIN3A, SLF2, TRRAP, OIP5, H4C11, USP3, H4C5, H4C6, SFR1, ING3, H4C3, H4C2, ICE2, H4C1, ING2, MPHOSPH8, MTA2, HAT1, MAF, ARID1A, GABPA, GATA3, H2BC1, KDM4C,
CREBBP, NEDD4, DPF2, LDB1, HMGN1, TIPIN, HTRA2, MAGED1, SPI1, SUDS3, NCAPD3, STAT1, NR1H4, NPM1, CTR9, ASF1B, ASF1A, JUND, JUNB, SMARCAD1, NR1H3, IRF1, SMARCA2, MBD2, MBD3,
FOXD3, RBBP4, TBP, HELLS, MUC1, BAZ2A, NSMF, H2AC25, TIMELESS, CHEK1, SFPQ, SMARCA4, SIRT2, TAL1, PML, PAX6, SOX18, SMARCD2, SMARCD3, TCF7L2, PPP1R10, AR, MCM7, NCOR1, PARK7,
H1-7, EXOSC5, PINK1, HNRNPC, CBX5, ATRX, UPF1, IPO4, NFATC1, WBP2, JUN, CDCA5, ANKRD2, GATAD2B, CHAF1A, CHAF1B, MYCN, EXOSC4, EXOSC3, H3-3A, H2AZ1, H3-3B, H3-5, FOXH1, RFX3,
SMAD3, SMAD2, HDAC1, RB1, UHRF2, RARA, KLF1, NUFIP1, SMARCE1, KLF4, ARRB1, TP63, PHOX2B, EZH2, PHOX2A, HIC1, H1-2, NR1D1, KDM1A, TBXT, NACC2, CSNK2A1, H1-4, EXOSC10, CHD4,
SMAD4, HIRA, ASXL1, MACROH2A2, CHD5, CREB1, SMARCC2, NCOA1, SMARCC1, TCF3, RXRA, TCF12, PADI2, HAND2, AFF4, HNRNPK, SMARCB1, KMT5C, SNAI2, ACTB, TP53, NASP, H2AC18, MYOD1, H2AC19,
CITED2, H2BW1, TP73, H2BW2, H2BC26, PLCB1, RUNX3, RUNX2, CENPA, DLX5, H4C7, TNP2, PRM1, H2AC20, PRM3, PRM2, SCRT2, H2AC21, MRE11, H3C3, H2BC12, H3C2, MIXL1, H2BC5, H2AC17,
H3-4, H2AC16, H2AC13, H3C1, H3C7, H3C8, MEF2A, H3C11, H3C10, H3C12, H3C15, H3C14, H3C6, H3C13, H3C4, H2AC15, H2AC4, H2AC6, H2AC7, H2AJ, H2BC18, H2AX, H2AC11, H2AZ2, H2AC8,
H2AC14, H2AC1, H2AC12, RING1, CAPN2, KDM2A, MSH6, H1-6, UBR2, TTC21B, KIF22, RNF2, EED, NFE2L2, RAN, IKZF1, ASXL2, HMGN4, HMGN2, POU4F1, THRB, CALCOCO1, RAD18, HMGN5, POLR3GL,
DAXX, PRDX1, MED1, KAT6A, SATB1, SHPRH, RRP1B, HMGN3, ORC2, RCOR2, EME1, MBD1, MBD4, SALL4, STAT6, CEBPB, RARG, DNMT3L, DNMT3B, BRD4, SRF, H1-8, BAZ1B, H1-10, PHC2,
SNORA29, IRF4, TRIM28, ID2, PUS1, SETD3, ALKBH1, SNW1, MAEL, HP1BP3, CBX6, SETDB1, CBX2, POLR3G, POLR3D, DNMT1, SMARCA1, SUZ12, ZFP57, TRIM24, PHC1
